Organism: Rattus norvegicus
Source: Rat Genome Database disease ontology annotations
Evidence codes: ISO sequence orthology

Genes annotated directly (1):
- Tp63 (tumor protein p63): ISO from CTD; ISO from OMIM; ISO from ClinVar PMID:10535733

Disease: ADULT syndrome
A syndrome that is characterized by light pigmentation with excessive freckling, sparse hair involving the scalp and axilla, lacrimal duct stenosis or atresia, onychodysplasia, hypodontia or early loss of permanent teeth, athelia or hypoplastic nipples, and breast hypoplasia, has material basis in heterozygous mutation in the TP63 gene on chromosome 3q28.
Identifier: DOID:0050601
Synonyms: acro-dermato-ungual-lacrimal-tooth syndrome; pigment anomaly ectrodactyly hypodontia; propping Zerres syndrome
Parent terms: is a tooth agenesis; is a autosomal dominant disease; is a pigmentation disease; is a lacrimal duct obstruction; is a ectodermal dysplasia; is a Malformed Nails; is a Congenital Limb Deformities
